Relations of Homo sapiens PCDHB12 in curated interaction databases, through Pathway Commons

PCDHB12 interacts with BLZF1 (IntAct/BioGRID) [PMID 32296183]; CCDC172 (IntAct/BioGRID) [PMID 32296183]; COPS4 (IntAct/BioGRID) [PMID 32296183]; EMC2 (IntAct/BioGRID) [PMID 32296183]; H2BC17 (IntAct/BioGRID) [PMID 32296183]; KRT19 (IntAct/BioGRID) [PMID 32296183]; PCDHB11 (IntAct/BioGRID) [PMID 28514442, 33961781]; PCDHB6 (BioGRID) [PMID 33961781]; PCDHB7 (IntAct/BioGRID) [PMID 28514442, 33961781]; RNF123 (BioGRID) [PMID 29676528]; USH1C (IntAct/BioGRID) [PMID 32296183]; VIRMA (BioGRID) [PMID 29507755]; ZSCAN23 (IntAct/BioGRID) [PMID 32296183].